Organism: Homo sapiens
Source: miEAA, miRTarBase mature

microRNAs (2):
- hsa-miR-3679-3p
- hsa-miR-141-5p

microRNA set: CYP2A7
